# male courtship behavior

Organism: Danio rerio
Source: ZFIN single-gene phenotypes, by affected structure or process
Aspect: biological process

The behavior of a male, for the purpose of attracting a sexual partner. An example of this process is found in Drosophila melanogaster.

Genes whose perturbation gives this phenotype (4):
- epg5 (ectopic P-granules 5 autophagy tethering factor): (process quality) epg5<ia31/ia31> ZDB-PUB-220515-2
- or55d1 (odorant receptor, family 55, subfamily D, member 1): (decreased occurrence) or55d1<rw0323/rw0323> ZDB-PUB-160531-2
- dvl2 (dishevelled segment polarity protein 2): (behavioral quality of a process) dvl2<sdu15/sdu15> ZDB-PUB-180807-5
- ar (androgen receptor): (decreased process quality) ar<ecu7/ecu7> ZDB-PUB-170618-18; (decreased occurrence) ar<ecu7/ecu7> ZDB-PUB-170618-18; (decreased process quality) ar<ecu5/ecu5> ZDB-PUB-170618-18; 3 more

Identifier: GO:0008049
Synonyms: male courtship behaviour
Parent terms: is a courtship behavior; is a male mating behavior
